# neural tube defect

Organism: Homo sapiens
Source: Rat Genome Database disease ontology annotations
Evidence codes: EXP inferred from experiment; IAGP association of genotype and phenotype; IEA electronic annotation; ISO sequence orthology; ISS sequence or structural similarity; TAS traceable author statement

A physical disorder characterized by incomplete closure of the neural tube.

Genes annotated directly (49):
- GRHL3 (grainyhead like transcription factor 3): EXP from CTD PMID:6635991
- KDM2B (lysine demethylase 2B): ISO PMID:21220025
- ZIC2 (Zic family zinc finger 2): EXP from CTD PMID:15136147; IEA from GAD PMID:15118671
- CYP1A2 (cytochrome P450 family 1 subfamily A member 2): EXP from CTD PMID:20641098
- SLC2A2 (solute carrier family 2 member 2): ISO PMID:17235524
- SALL4 (spalt like transcription factor 4): ISO PMID:18818376
- VANGL1 (VANGL planar cell polarity protein 1): EXP from CTD PMID:17409324; IAGP from ClinVar; IAGP from OMIM; 2 more
- ADNP (activity dependent neuroprotector homeobox): ISO PMID:15886480
- LRP6 (LDL receptor related protein 6): ISS from MouseDO
- GLDC (glycine decarboxylase): ISO PMID:25736695
- PAX3 (paired box 3): EXP from CTD PMID:12739027; ISS from MouseDO
- ARL13B (ARF like GTPase 13B): ISO PMID:17488627
- BHMT (betaine--homocysteine S-methyltransferase): EXP from CTD PMID:17035141
- ALX3 (ALX homeobox 3): EXP from CTD PMID:20534379
- FOLR1 (folate receptor alpha): EXP from CTD PMID:15800851
- IFNG (interferon gamma): EXP from CTD PMID:17075842
- GLI3 (GLI family zinc finger 3): EXP from CTD PMID:16359493
- CECR2 (CECR2 histone acetyl-lysine reader): EXP from CTD PMID:15640247
- CBS (cystathionine beta-synthase): IAGP PMID:12649066
- CSF2 (colony stimulating factor 2): EXP from CTD PMID:17075842
- MLF1 (myeloid leukemia factor 1): TAS PMID:15659732
- SULT1A1 (sulfotransferase family 1A member 1): EXP from CTD PMID:24307569
- INS (insulin): EXP from CTD PMID:19446573
- KDM5B (lysine demethylase 5B): IAGP from ClinVar
- FUZ (fuzzy planar cell polarity protein): EXP from CTD; IAGP from ClinVar; IAGP from ClinVar PMID:25741868; 1 more | susceptibility, IAGP from OMIM
- SCRIB (scribble planar cell polarity protein): IAGP from ClinVar PMID:25741868
- KAT2A (lysine acetyltransferase 2A): ISO PMID:17325035
- AMBRA1 (autophagy and beclin 1 regulator 1): IAGP from ClinVar
- PYY (peptide YY): EXP from CTD PMID:17400914
- VANGL2 (VANGL planar cell polarity protein 2): EXP from CTD PMID:2373757; IAGP from ClinVar; IAGP from OMIM; 3 more
- GHRL (ghrelin and obestatin prepropeptide): EXP from CTD PMID:17400914
- ZIC5 (Zic family zinc finger 5): EXP from CTD PMID:15136147
- EHMT1 (euchromatic histone lysine methyltransferase 1): IAGP from ClinVar PMID:28492532
- SKI (SKI proto-oncogene): EXP from CTD PMID:9284043
- FOLR2 (folate receptor beta): EXP from CTD PMID:11749123
- NAT2 (N-acetyltransferase 2): EXP from CTD PMID:20641098
- CITED2 (Cbp/p300 interacting transactivator with ED-rich tail 2): ISO PMID:11823447
- MTHFR (methylenetetrahydrofolate reductase): EXP from CTD PMID:23056169; ISS from MouseDO | susceptibility, IAGP PMID:8826441
- MTHFD1 (methylenetetrahydrofolate dehydrogenase, cyclohydrolase and formyltetrahydrofolate synthetase 1): EXP from CTD PMID:12384833; IAGP PMID:16315005 | susceptibility, IAGP PMID:25524527
- NPY1R (neuropeptide Y receptor Y1): EXP from CTD PMID:17400914
- PARD3 (par-3 family cell polarity regulator): IAGP from ClinVar PMID:27925688
- RAD9B (RAD9 checkpoint clamp component B): IAGP from ClinVar
- RRM1 (ribonucleotide reductase catalytic subunit M1): EXP from CTD PMID:10716750
- PRSS8 (serine protease 8): EXP from CTD PMID:24722141
- NPM1 (nucleophosmin 1): TAS PMID:15659732
- MTHFD1L (methylenetetrahydrofolate dehydrogenase (NADP+ dependent) 1 like): ISO PMID:23267094; ISS from MouseDO | susceptibility, IAGP PMID:19777576
- TBXT (T-box transcription factor T): EXP from CTD; IAGP from ClinVar; IAGP from OMIM; 2 more
- SPINT2 (serine peptidase inhibitor, Kunitz type 2): EXP from CTD PMID:24722141
- POR (cytochrome p450 oxidoreductase): ISO PMID:11742006

Further genes annotated to more specific terms (126):
- ACTL6A (actin like 6A)
- ACTL6B (actin like 6B)
- ALDH1A2 (aldehyde dehydrogenase 1 family member A2)
- ALX1 (ALX homeobox 1)
- ALX4 (ALX homeobox 4)
- APAF1 (apoptotic peptidase activating factor 1)
- APEX1 (apurinic/apyrimidinic endodeoxyribonuclease 1)
- ARID1B (AT-rich interaction domain 1B)
- ASH1L (ASH1 like histone lysine methyltransferase)
- B9D1 (B9 domain containing 1)
- B9D2 (B9 domain containing 2)
- BMP2 (bone morphogenetic protein 2)
- BRAF (B-Raf proto-oncogene, serine/threonine kinase)
- BTD (biotinidase)
- CAMTA1 (calmodulin binding transcription activator 1)
- CARM1 (coactivator associated arginine methyltransferase 1)
- CC2D2A (coiled-coil and C2 domain containing 2A)
- CCL2 (C-C motif chemokine ligand 2)
- CDX2 (caudal type homeobox 2)
- CEP290 (centrosomal protein 290)
- CEP55 (centrosomal protein 55)
- CFL1 (cofilin 1)
- CHCHD10 (coiled-coil-helix-coiled-coil-helix domain containing 10)
- CHKA (choline kinase alpha)
- CHRNA7 (cholinergic receptor nicotinic alpha 7 subunit)
- COL18A1 (collagen type XVIII alpha 1 chain)
- COL6A5 (collagen type VI alpha 5 chain)
- CPLANE1 (ciliogenesis and planar polarity effector complex subunit 1)
- CREBBP (CREB binding lysine acetyltransferase)
- CYP26A1 (cytochrome P450 family 26 subfamily A member 1)
- DLC1 (DLC1 Rho GTPase activating protein)
- DNAI3 (dynein axonemal intermediate chain 3)
- DNMT3A (DNA methyltransferase 3 alpha)
- DPF2 (double PHD fingers 2)
- EFEMP1 (EGF-like fibulin extracellular matrix protein 1)
- EFNA5 (ephrin A5)
- ERF (ETS2 repressor factor)
- FGFR2 (fibroblast growth factor receptor 2)
- FKBP8 (FKBP prolyl isomerase 8)
- FLVCR2 (FLVCR choline and putative heme transporter 2)
- FOXP1 (forkhead box P1)
- FREM1 (FRAS1 related extracellular matrix 1)
- FTO (FTO alpha-ketoglutarate dependent dioxygenase)
- GFAP (glial fibrillary acidic protein)
- GLI1 (GLI family zinc finger 1)
- GLI2 (GLI family zinc finger 2)
- GNB2 (G protein subunit beta 2)
- HAAO (3-hydroxyanthranilate 3,4-dioxygenase)
- HDAC2 (histone deacetylase 2)
- HECW2 (HECT, C2 and WW domain containing E3 ubiquitin protein ligase 2)
- ITGB1 (integrin subunit beta 1)
- KIF14 (kinesin family member 14)
- KIF1A (kinesin family member 1A)
- KMT5B (lysine methyltransferase 5B)
- LARP7 (La ribonucleoprotein 7, transcriptional regulator)
- LEO1 (LEO1 component of Paf1/RNA polymerase II complex)
- LMO4 (LIM domain only 4)
- MAP2K2 (mitogen-activated protein kinase kinase 2)
- MECP2 (methyl-CpG binding protein 2)
- MED13L (mediator complex subunit 13L)
- MEGF8 (multiple EGF like domains 8)
- MKS1 (MKS transition zone complex subunit 1)
- MSX2 (msh homeobox 2)
- MTR (5-methyltetrahydrofolate-homocysteine methyltransferase)
- MTRR (5-methyltetrahydrofolate-homocysteine methyltransferase reductase)
- MYO15A (myosin XVA)
- NADSYN1 (NAD synthetase 1)
- NDE1 (nudE neurodevelopment protein 1)
- NFIA (nuclear factor I A)
- NKX2-8 (NK2 homeobox 8)
- NONO (non-POU domain containing octamer binding)
- NOTCH3 (notch receptor 3)
- NUAK2 (NUAK family kinase 2)
- OGT (O-linked N-acetylglucosamine (GlcNAc) transferase)
- PAK2 (p21 (RAC1) activated kinase 2)
- PCMT1 (protein-L-isoaspartate (D-aspartate) O-methyltransferase)
- PCSK5 (proprotein convertase subtilisin/kexin type 5)
- PCYT1A (phosphate cytidylyltransferase 1A, choline)
- PDE6A (phosphodiesterase 6A)
- PDGFRA (platelet derived growth factor receptor alpha)
- PHIP (PHIP subunit of CUL4-Ring ligase complex)
- PIBF1 (progesterone immunomodulatory binding factor 1)
- PIK3CA (phosphatidylinositol-4,5-bisphosphate 3-kinase catalytic subunit alpha)
- PIK3R1 (phosphoinositide-3-kinase regulatory subunit 1)
- PON1 (paraoxonase 1)
- PPM1D (protein phosphatase, Mg2+/Mn2+ dependent 1D)
- PTCH1 (patched 1)
- PTEN (phosphatase and tensin homolog)
- PTPN11 (protein tyrosine phosphatase non-receptor type 11)
- RERE (arginine-glutamic acid dipeptide repeats)
- RNF2 (ring finger protein 2)
- RPGRIP1L (RPGRIP1 like)
- RUNX1 (RUNX family transcription factor 1)
- RYR1 (ryanodine receptor 1)
- SCN1A (sodium voltage-gated channel alpha subunit 1)
- SCN2A (sodium voltage-gated channel alpha subunit 2)
- SET (SET nuclear proto-oncogene)
- SETD2 (SET domain containing 2, histone lysine methyltransferase)
- SLC16A2 (solute carrier family 16 member 2)
- SLC19A1 (solute carrier family 19 member 1)
- SLC25A1 (solute carrier family 25 member 1)
- SLC2A1 (solute carrier family 2 member 1)
- SLC6A3 (solute carrier family 6 member 3)
- SOD1 (superoxide dismutase 1)
- SOD2 (superoxide dismutase 2)
- SUZ12 (SUZ12 polycomb repressive complex 2 subunit)
- SYNGAP1 (synaptic Ras GTPase activating protein 1)
- SZT2 (SZT2 subunit of KICSTOR complex)
- TCTN1 (tectonic family member 1)
- TCTN2 (tectonic family member 2)
- TMEM107 (transmembrane protein 107)
- TMEM17 (transmembrane protein 17)
- TMEM216 (transmembrane protein 216)
- TMEM218 (transmembrane protein 218)
- TMEM67 (transmembrane protein 67)
- TRIM36 (tripartite motif containing 36)
- TRPV4 (transient receptor potential cation channel subfamily V member 4)
- TUBA1A (tubulin alpha 1a)
- TXN2 (thioredoxin 2)
- UBR5 (ubiquitin protein ligase E3 component n-recognin 5)
- USP9X (ubiquitin specific peptidase 9 X-linked)
- VARS2 (valyl-tRNA synthetase 2, mitochondrial)
- WBP11 (WW domain binding protein 11)
- WDR81 (WD repeat domain 81)
- ZBTB16 (zinc finger and BTB domain containing 16)
- ZNF469 (zinc finger protein 469)

Identifier: DOID:0080074
Synonyms: Acrania; acranias; craniorachischises; Craniorachischisis; developmental neural tube defects; Diastematomyelia
Parent terms: is a physical disorder; is a Nervous System Malformations
Child terms with annotated genes: parietal foramina (3); myelomeningocele (11); anencephaly (16); spina bifida (72); Encephalocele (28); Arnold-Chiari Malformation (26); Folate-Sensitive Neural Tube Defects (4)
